Organism: Homo sapiens
Source: Enrichr library Enrichr Submissions TF-Gene Coocurrence
Set type: genes that most often occur with a transcription factor in gene lists submitted by users
Resource: http://amp.pharm.mssm.edu/Enrichr

Genes (299):
A2M, ABCA1, ABCB1, ACTA1, ACTA2, ACTB, ACTC1, ADAMTS1, ADH7, ADM, AHNAK, AKAP12, ANGPTL4, ANXA1, ANXA2, AOC3, APOB, APOD, APOE, ATF3, AURKB, BASP1, BHLHE40, BIRC5, BTG2,
C1QTNF1, C3, CA2, CACNA1A, CADPS2, CAPG, CAV1, CCL2, CCN1, CCN2, CD36, CD38, CD44, CDK1, CDKN1A, CELSR1, CFD, CFH, CHAC1, CHD6, CHEK2, CLU, COL1A1, COL2A1, COL6A1,
COLEC11, CPA4, CRABP2, CRISPLD2, CSTB, CTSS, CXCL10, CXCR4, CYP1B1, CYP21A2, DDIT4, DDR2, DDX60, DHX15, DHX8, DLC1, DLGAP5, DMKN, DNPEP, DPYSL2, DPYSL3, DUSP1, DUSP5, EDN1, EFNA2,
EGR1, EGR2, EPHA2, EPRS1, F13A1, F3, FANCA, FBF1, FBN1, FGFR1, FHL2, FLNC, FN1, FOS, FOSB, FOSL2, FST, FZD9, G0S2, GADD45A, GADD45B, GADD45G, GAPDH, GBP2, GBP3,
GDF15, GEM, GPNMB, GPRC5A, GSN, GTPBP4, H1-0, H1-1, H1-2, H1-3, H1-4, H1-5, H2AC1, H2AC11, H2AC12, H2AC13, H2AC15, H2AC16, H2AC21, H2AC25, H2AC4, H2AC6, H2AC8, H2AX, H2BC1,
H2BC11, H2BC12, H2BC13, H2BC14, H2BC17, H2BC21, H2BC3, H2BC4, H2BC5, H2BC6, H2BC7, H2BC8, H2BC9, H3C1, H3C10, H3C2, H3C3, H3C4, H3C6, H3C7, H3C8, H4C1, H4C11, H4C2, H4C3,
H4C4, H4C6, H4C8, H4C9, HCLS1, HECA, HES1, HFE, HMGA1, HNRNPU, HOOK1, HOOK2, HSPA1A, HSPA2, HSPA5, HSPA8, HSPB1, ID1, ID3, IER3, IFIH1, IFIT2, IFIT3, IFITM3, IGFBP5,
IL1A, IL1B, IL6, IL7R, INA, INHBA, IRS1, IRS2, ISG15, ISG20, ITM2C, JAG1, JUN, JUNB, KHSRP, KIT, KLF2, KLF4, KPNA2, KRT18, KRT7, KRT8, LCN2, LCP1, LGALS12,
LGALS3, LGALS3BP, LGALSL, LMNA, LOXL2, LPAR1, LRIG1, LTF, MAP1B, MELTF, MKI67, MLF2, MMP2, MMP25, MOCOS, MPO, MRC2, MRTFA, MT2A, MYC, MYH10, MYL9, NAPSA, NCOA3, NEURL1,
NFKBIZ, NIBAN1, NOL6, NPPC, NR4A1, NR4A2, NR4A3, OASL, OLR1, PCDHB16, PDPK1, PFKFB3, PGF, PHGDH, PIMREG, PKN1, PLAC8, PLAU, PLEC, PMAIP1, POLR1B, POLR2D, POPDC1, PRG2, PRKCSH,
PSMA7, PTGS2, PTP4A3, PXDN, RASD1, RGS18, RHOB, RIPOR2, RRAD, RRM2, RSAD2, S100A6, S100A8, S100A9, S100G, SERPINB8, SERPINE1, SERPING1, SGK1, SLC2A3, SLC7A11, SLPI, SLURP1, SOAT2, SOCS3,
SPARC, SPHK1, SPINT2, SPP1, STC2, TAGLN, TGFBI, THBS1, TIMP1, TINAGL1, TNC, TNFAIP3, TNFAIP6, TOP2A, TRAF3, TRIM28, TUBA4A, TUBB4A, TXNIP, UCHL1, VCAN, VIM, VSIG2, XK

Gene set: HIST1H1T
